Organism: Homo sapiens
Source: Harmonizome dataset Pathway Commons Protein-Protein Interactions
Set type: interacting protein
Association: protein-protein associations from low-throughput or high-throughput protein-protein interaction data
Measurement: association by data aggregation

Genes (32):
GRK4 EPB41 FLNA GRIA2 GRK1 NCS1 GNAI3 CADPS2 CDK5 GNAZ GNAI2 PPP1R9B GRK6 ADORA2A PAWR CALM1 GRK2 NSF GRK5 CLIC6 KCNJ9 KCNJ3 GIPC1 SSTR5 GRK3
CADPS KCNJ6 GRIA1 EPB41L1 SLC6A3 GRK7 KCNJ5

Gene set: DRD2
dopamine receptor D2. This gene encodes the D2 subtype of the dopamine receptor. This G-protein coupled receptor inhibits adenylyl cyclase activity. A missense mutation in this gene causes myoclonus dystonia; other mutations have been associated with schizophrenia. Alternative splicing of this gene results in two transcript variants encoding different isoforms. A third variant has been described, but it has not been determined whether this form is normal or due to aberrant splicing. [provided by RefSeq, Jul 2008] (NCBI Entrez Gene Database, 1813)
Link: http://www.ncbi.nlm.nih.gov/gene/1813
